# beta-N-acetylhexosaminidase activity

Organism: Mus musculus
Source: Gene Ontology annotations
Aspect: molecular function
Evidence codes: IBA biological aspect of ancestor; IDA direct assay; IEA electronic annotation; IGI genetic interaction; IMP mutant phenotype; ISO sequence orthology; ISS sequence or structural similarity

Catalysis of the hydrolysis of terminal non-reducing N-acetyl-D-hexosamine residues in N-acetyl-beta-D-hexosaminides.

Genes annotated directly (5):
- Hexd (hexosaminidase D): enables, IDA PMID:19040401; IEA; ISO
- Chil3 (chitinase-like 3): enables, IDA PMID:11733538; IEA
- Hexa (hexosaminidase A): enables, IMP (occurs in heart) PMID:10196372; IMP (occurs in liver) PMID:10196372; IMP (occurs in brain) PMID:10196372; IMP (occurs in metanephros) PMID:10196372; 21 more
- Hexb (hexosaminidase B): enables, IGI with Hexa (part of dermatan sulfate proteoglycan catabolic process) PMID:11707436; IDA PMID:11854359; IGI with Hexa (part of hyaluronan catabolic process; occurs in lysosome) PMID:22451654; IDA PMID:26681805; 12 more
- Gm2a (GM2 ganglioside activator protein): enables, IMP (occurs in liver) PMID:9584189; IMP (occurs in brain) PMID:9584189; IMP (occurs in metanephros) PMID:9584189; IMP (occurs in spinal cord) PMID:9584189; 1 more

Complexes and other annotated entities (2):
- Beta-hexosaminidase A complex: enables, IMP PMID:11707436
- Beta-hexosaminidase B complex: enables, IMP PMID:11707436

Further genes annotated to more specific terms (1):
- Oga (O-GlcNAcase)

Identifier: GO:0004563
Parent terms: is a hexosaminidase activity
Child terms with annotated genes: beta-N-acetylglucosaminidase activity (2); beta-N-acetylgalactosaminidase activity (1)
